Compound: SC-560
Species: Homo sapiens
Database: Probes & Drugs

Targets (14):
- HIF1A (hypoxia inducible factor 1 subunit alpha): biochemical pActivity 5.3
- CHRM1 (cholinergic receptor muscarinic 1): biochemical pActivity 5.0
- TSHR (thyroid stimulating hormone receptor): biochemical pActivity 4.7
- CYP2C19 (cytochrome P450 family 2 subfamily C member 19): biochemical pActivity 5.1
- NFO: biochemical pActivity 4.6
- PMP22 (peripheral myelin protein 22): biochemical pActivity 4.07
- THPO (thrombopoietin): biochemical pActivity 5.3
- BLM (BLM RecQ like helicase): biochemical pActivity 4.55
- CYP3A4 (cytochrome P450 family 3 subfamily A member 4): biochemical pActivity 4.4
- CYP2C9 (cytochrome P450 family 2 subfamily C member 9): biochemical pActivity 4.6
- PTGS1 (prostaglandin-endoperoxide synthase 1): inhibitor; biochemical pActivity 8.05; cellular pActivity 7.45
- NPSR1 (neuropeptide S receptor 1): biochemical pActivity 5.0
- PTGS2 (prostaglandin-endoperoxide synthase 2): inhibitor; biochemical pActivity 5.2
- CYP1A2 (cytochrome P450 family 1 subfamily A member 2): biochemical pActivity 6.3
